Lewy body
Homo sapiens, miEAA, miRPathDB GO Cellular component mature

microRNAs (2):
hsa-miR-548e-5p hsa-miR-510-5p
